Phenotype: normal protein localization to chromatin during mitotic G1 phase
Species: Schizosaccharomyces pombe
Database: PomBase single-locus phenotype annotations
Description: A cell phenotype observed in the vegetative growth phase of the life cycle in which the localization of a protein to chromatin is normal (i.e. indistinguishable from wild type) during G1 phase of the mitotic cell cycle.
Identifier: FYPO:0005894
Synonyms: normal protein localisation to chromatin during mitotic G1 phase; normal protein localization to chromatin during G1 phase during vegetative growth; normal protein localization to chromatin during G1 phase of mitotic cell cycle
Parent terms: is a normal protein localization to chromatin during vegetative growth

Genes whose perturbation gives this phenotype (1):
- mis4 (adherin Mis4): mis4-367 (amino_acid_mutation, Not assayed or wild type, Chromatin immunoprecipitation experiment) PMID:18079700
